Contusions
Rattus norvegicus, Rat Genome Database disease ontology annotations

Injuries resulting in hemorrhage, usually manifested in the skin.

Identifier: DOID:9005166
Synonyms: Bruise; Bruises; Contusion
Parent terms: is a Nonpenetrating Wounds
Child terms with annotated genes: Brain Contusion (6); Pulmonary Contusion (2)
Evidence codes: IEP expression pattern

Genes annotated directly (9):
- Ccl2 (C-C motif chemokine ligand 2): IEP PMID:16832247
- Ctsb (cathepsin B): IEP PMID:11788364
- Ctsh (cathepsin H): IEP PMID:11788364
- Ctsl (cathepsin L): IEP PMID:11788364
- Dbh (dopamine beta-hydroxylase): IEP PMID:18987458
- F2 (coagulation factor II, thrombin): IEP PMID:11186232
- Pnmt (phenylethanolamine-N-methyltransferase): IEP PMID:18987458
- Slc38a2 (solute carrier family 38, member 2): IEP PMID:24045877
- Th (tyrosine hydroxylase): IEP PMID:18987458

Further genes annotated to more specific terms (7):
- C3 (complement C3)
- Casp3 (caspase 3)
- Casp8 (caspase 8)
- Il1b (interleukin 1 beta)
- Il6 (interleukin 6)
- Pycard (PYD and CARD domain containing)
- Tnf (tumor necrosis factor)
